IKZF4 (IKAROS family zinc finger 4)
Homo sapiens, ChEA3 tissue library, retina

Content: genes co-expressed with the factor in samples of this tissue

Co-expressed genes (300):
RABL2A, RABL2B, ARMCX4, SEC61A2, NOVA1, EPHB1, ONECUT3, PLEKHA6, NCALD, ZC4H2, SYT5, ST8SIA2, FAM227A, POGZ, MYO15A, DISP2, IQCN, SHISA7, NOVA2, PRPF38A, PHACTR3, CBLN2, SETD4, NAGK, SULT1C4,
PTCH1, MDC1, L3MBTL1, ZNF334, TRIM52, CEP41, ZNF549, CEP126, RBFOX1, R3HDM1, RAB2B, XKR7, FRRS1L, ELAVL3, CD200, MLLT11, ZNF548, SLC2A11, LSAMP, TTLL9, USP4, DZANK1, NIPSNAP3B, ZNF677, SHISA6,
TUBGCP4, KCNAB3, SEZ6L, DACH2, CPNE9, CHRNA7, ZNF585A, PARP6, ZNF382, NXF4, RALGPS1, ATAT1, GRM2, FGF9, EIF4ENIF1, PSD2, HECW1, NUDT10, CD8A, INA, CACNA1A, SCHIP1, ZNF605, GNG2, MAPK10,
KIAA1549, CES4A, ARL10, KLF7, LY6G5B, MTERF4, GPR173, GALNT8, ZNF793, ZNF641, HUNK, SEPTIN3, EBF1, ZNF663P, C3orf62, ZC3H12B, DRAXIN, LLNLF-187D8.1, POU6F2, ABAT, HCN3, FAR2P2, SCUBE3, ZSWIM5, ZNF286B,
ZSWIM7, OGG1, SERTM2, LRRC74BNL, OSGEP, SEMA6A, CELF5, ZKSCAN8, CACNA1C, FAXC, COPS7B, TOX, PRR3, ZNF439, GABBR1, NCOA6, RPH3A, NCBP3, PRR36, FGFBP3, CRIPAK, CAMK2N1, GSDMB, ZNF391, SRRM4,
CTTNBP2, TMEM121B, ZNF826P, ARK2C, BMS1P1, DPY19L3, EIF2AP4, RNPC3, CTD-2561J22.3, RAB9B, SIMC1, FYN, CRABP1, AS3MT, MTCO3P43, AKR1C2, GPC2, CHAMP1, KIAA0408, TM2D3, BCL7A, FSTL4, PDE10A, PHC1, RP11-722G7.1,
MAP6, CSMD2, ATL1, PAK1, ZNF83, BCL9, DCAF5, FAM238B, ELAVL2, NREP, CHRNB3, PRDM2, XKR4, AC024560.3, ZMAT1, EPC1, DNAH10OS, IRX2, RP11-43F13.1, PPP1R1A, NSG1, DPF2, LINC02210, CTNND2, PROSER1,
ZCCHC18, SCN3B, UBXN2B, WASF1, RTN1, ZNF445, ZNF154, VANGL2, RUNX1T1, CDH7, GTF2IRD2, ZNF521, SSBP3, TMEM169, CTD-2554C21.2, NMNAT2, RPAIN, SCN11A, ZNF285, NCAN, DCDC1, C12orf56, CACNA1E, CXCL5, BARHL2,
NTRK3, SBK1, WSB1, SRGAP3, DPYSL5, NLGN3, XPR1, ASGR1, OARD1, WDR72, MTCYBP21, ARID1A, JAKMIP2, POU2F2, OTUD7A, CALCOCO1, TERF1, CBFA2T3, CECR2, ZNF431, RP5-981L23.2, ERICH6B, HNRNPH3, KIF5C, ONECUT2,
STMN2, MSL1, RRN3P1, RUFY2, TMEM145, ADGRG5, PARP2, LGR5, DMAP1, TVP23A, KIN, MSH5, TMEM35A, CD24, RIBC2, DCX, IGLON5, PLGLB1, UPF3A, DNAJB5, REEP1, ZNF776, ERVK3-1, ZIC3, GTF2H5,
TMEM178A, HYDIN2, AP3B2, ZNF224, ATP6AP1L, SIX3, CARD8, SLC4A8, EBF3, LIN52, DNAAF9, NKAIN1, GOLGA6L9, JPH4, POU4F1, FNDC5, RP11-182J1.14, SLC7A3, ZNF419, FAM131B, LMBR1L, C14orf132, ZNF840P, ISL1, TACC2,
GTF2IP12, FXYD6, EOMES, DRC8, RNF38, CBFA2T2, SLC6A2, KSR2, HMGN5, SEPTIN6, SRCIN1, TRAPPC13P1, PNN, HEMK1, GSTM2, SMG7, NPIPA1, KCNH8, SMIM18, CLVS2, HNRNPA3, BRINP2, SEPTIN7P2, ZNF610, CRMP1
